# HELT (helt bHLH transcription factor)

Organism: Homo sapiens
Source: ChEA3, ARCHS4 co-expression library
Content: the 300 genes whose expression follows the factor's most closely across public RNA-seq samples

Co-expressed genes (300):
SMPD4P2, OR4R2P, POM121L10P, OR5M7P, MTATP6P22, IGHV1OR15-6, GSTM3P2, OR51D1, KRTAP6-3, DIRC1, OR5M11, TAS1R1, SNX18P24, TRBV22-1, ACNATP, C1QTNF8, ELOA3DP, HSPA8P17, DUX4L34, CICP23, RCN1P1, ABCD1P2, TLE1, IQSEC3P1, GSX2,
OR4K17, DLL1, CDC14C, KCTD15, SIGLEC20P, PAX3, DLL3, CKB, LRRC14, TFAMP1, ARL2BPP4, ADAM30, CRB1, OR1M1, ASCL1, KRT9, CICP5, HIRAP1, MARS2, RPAP1, TCF12, KRASP1, RPL7P7, RCN2, GNAI2P2,
BTN3A2, E2F6P3, SLC25A20P1, RPS6P23, STK36, PAXBP1, TRIM60P14, COLGALT2, ZNF140, HNRNPA1P23, DEFB134, SLC25A3P2, RPSAP33, ANGPTL1, HDHD5, SMARCE1P3, UBE2FP3, OR1L8, FLYWCH1P1, TBCCD1, AVPR1B, MFSD6L, SERINC4, NAA16, BZW1P1,
GAL3ST3, FAM90A8, DLX2, PFN2, B3GLCT, IGKV3OR2-5, JAG1, OR7E47P, RPL5P17, TUBB2BP1, OR2V2, DUX4L9, ZNF474, DLX1, CCNYL2, CCT6A, RAB1C, SLC25A1P5, MACROH2A2, UNC45A, EIF2S1, HMG20A, MTCO1P29, FAM90A18, FAM90A19,
BRI3BPP1, CXADRP2, ZNF334, LDAH, AOC4P, ACOX3, XKRX, NUTM2HP, POLR3B, CROCC2, RXFP3, ACTRT3, ANKHD1, TOX3, IL22RA2, UBE2Q2P8, CST8, IGHVIII-67-2, GEMIN5, OR2Y1, THAP9, PPP2R2B, ZNF610, OR13C2, IMP4,
CNTN6, CHST7, COG3, PLEKHA8, SDHCP4, RPSAP26, BIN3, FAM90A16, LMO1, ZSCAN25, USP42, ADAMTS13, TMSB10P2, GHRH, SHISA6, SLC25A40, STRA8, PTBP2, KLHDC4, TET1P1, PARD3B, CNOT4, STK38L, PROM1, STRIP1,
SH3GL1P2, NBPF7P, RPSAP60, TADA2A, RABL3, DCAF17, DNAH10OS, CEACAMP3, ZNF207, RPS15AP10, NPM1P9, ZC3H12C, CHRNG, SLC67A1-AS, SMARCE1, CNBP, WIPI2, HNRNPA1P7, FAHD2A, EIF4A1P2, GUCY2GP, LCE1B, DUX4L45, OR7E116P, XPNPEP1,
VPS72, MAGI1, TENM3, HNRNPCP7, TAL2, KLF18, HES2, CHD7, ABI1, MSRB1P1, MORN1, DRAXIN, PPP2R1A, POLL, GADD45G, GPR15, CREB5, SS18, NOL8, ROR1, TRAPPC8, TCTN3, DNAJC11, PLPP5, USP39,
BNIP3P34, TSPAN3, SNX16, PCDHB2, ZNF417, IMP3P1, RTN3, TMEM121B, SMIM17, ANXA2P1, SLC16A9, USP47, FAM120AOS, IGLVIVOR22-1, SSPOP, POU5F1P4, ZNF319, TBCD, XIAP, PSMC1P4, BRCC3P1, OR52N5, SLC16A1, B3GALNT2, RANP1,
GABPA, MTCO2P29, CCNJ, MARCHF5, ANKS6, ZFYVE1, NKAIN4, HOMER3, HDAC2, YWHABP1, GRM6, POLE3, STK33, LHFPL7, METTL15, UBE2E3, CAGE1, OR13C5, STARD3NL, WASHC2C, VPS45, GOLGA8IP, PNMA8A, CDH2, CNOT10,
DISP3, ZNF532, TNPO3, KLHL25, SYT9, PHF6, LZTS1, MINAR2, MAP2, ADAM22, IK, OCSTAMP, NUDT11, FNTA, WBP1LP1, THAP12, GDE1, WDR88, ST6GALNAC5, RPL35AP22, YBX1P10, PLPBP, RCN1P2, VN1R76P, ASS1P1,
FTH1P1, ELOVL2, CCDC192, HTATSF1, ZFAND6, VAX1, NUS1P4, MLST8, HNRNPA1P5, OFCC1, LHCGR, NCOA5, FAM90A9, ACTBP6, CORO1C, GLP1R, CRMP1, EIF3F, TMEM171, RAD54L2, SMS, WSCD1, AMOTL2, PROSER1, PKD1L3
